Organism: Mus musculus
Source: Gene Ontology annotations
Aspect: biological process
Evidence codes: IMP mutant phenotype

Genes annotated directly (1):
- Ank2 (ankyrin 2, brain): involved in, IMP (has input Slc8a1; has input Atp1a2; has input Atp1a1) PMID:16292983

GO term: protein localization to T-tubule
A process in which a protein is transported to, or maintained in, the T-tubule. The T-tubule is an invagination of the plasma membrane of a muscle cell that extends inward from the cell surface around each myofibril.
Identifier: GO:0036371
Synonyms: protein localisation to T-tubule; protein localization to T tubule; protein localization to transverse tubule
Parent terms: is a protein localization to plasma membrane
